RNA catabolic process
Candida tropicalis MYA-3404, Gene Ontology annotations

The chemical reactions and pathways resulting in the breakdown of RNA, ribonucleic acid, one of the two main type of nucleic acid, consisting of a long, unbranched macromolecule formed from ribonucleotides joined in 3',5'-phosphodiester linkage.

Identifier: GO:0006401
Synonyms: RNA breakdown; RNA catabolism; RNA degradation
Parent terms: is a RNA metabolic process; is a nucleic acid catabolic process
Child terms with annotated genes: mitochondrial RNA catabolic process (2); mRNA catabolic process (6); rRNA catabolic process (1)
Aspect: biological process
Evidence codes: IEA electronic annotation

Genes annotated directly (1):
- DBR1 (RNA lariat debranching enzyme): acts upstream of or within, IEA

Further genes annotated to more specific terms (9):
CNB1, CRZ1, CTRG_04851, DCR1, IRE1, MKC1, MSU1, NAM7, PET127
